Gene list: Primary Progressive Aphasia (Disorder)
Species: Homo sapiens
Database: Harmonizome dataset DisGeNET Gene-Disease Associations
Link: https://www.disgenet.org/browser/0/1/0/C0282513
Set type: disease
Association: gene-disease associations curated from genetic association studies
Measurement: genetic association by data aggregation from genome-wide association and other genetic association studies

Genes (50):
- ABAT (4-aminobutyrate aminotransferase)
- ACHE (acetylcholinesterase (Yt blood group))
- ALOX5 (arachidonate 5-lipoxygenase)
- APOC1 (apolipoprotein C1)
- APOE (apolipoprotein E)
- BBC3 (BCL2 binding component 3)
- BDNF (brain derived neurotrophic factor)
- BPIFA2 (BPI fold containing family A member 2)
- C9orf72 (C9orf72-SMCR8 complex subunit)
- CAT (catalase)
- CHI3L1 (chitinase 3 like 1)
- CSF2 (colony stimulating factor 2)
- CUX1 (cut like homeobox 1)
- ECD (ecdysoneless cell cycle regulator)
- FOXP2 (forkhead box P2)
- GBA1 (glucosylceramidase beta 1)
- GRN (granulin precursor)
- HCLS1 (hematopoietic cell-specific Lyn substrate 1)
- IGFALS (insulin like growth factor binding protein acid labile subunit)
- IL2RB (interleukin 2 receptor subunit beta)
- IL33 (interleukin 33)
- KHSRP (KH-type splicing regulatory protein)
- LAMC2 (laminin subunit gamma 2)
- LRRK2 (leucine rich repeat kinase 2)
- MAPT (microtubule associated protein tau)
- MSMB (microseminoprotein beta)
- NEFL (neurofilament light chain)
- PPA1 (inorganic pyrophosphatase 1)
- PRNP (prion protein (Kanno blood group))
- PSEN1 (presenilin 1)
- PSIP1 (PC4 and SRSF1 interacting protein 1)
- PSPH (phosphoserine phosphatase)
- PSPN (persephin)
- PTEN (phosphatase and tensin homolog)
- PTPN4 (protein tyrosine phosphatase non-receptor type 4)
- REG1A (regenerating family member 1 alpha)
- RIDA (reactive intermediate imine deaminase A)
- SIGLEC7 (sialic acid binding Ig like lectin 7)
- SMUG1 (single-strand-selective monofunctional uracil-DNA glycosylase 1)
- SOD1 (superoxide dismutase 1)
- STXBP3 (syntaxin binding protein 3)
- TARDBP (TAR DNA binding protein)
- TCF3 (transcription factor 3)
- TCF4 (transcription factor 4)
- TNFRSF10B (TNF receptor superfamily member 10b)
- TNFRSF1B (TNF receptor superfamily member 1B)
- TOMM40 (translocase of outer mitochondrial membrane 40)
- TP53 (tumor protein p53)
- TREM2 (triggering receptor expressed on myeloid cells 2)
- VCP (valosin containing protein)
